polycystic ovary syndrome
Homo sapiens, Harmonizome dataset DISEASES Text-mining Gene-Disease Association Evidence Scores

OMIM mapping confirmed by DO. [SN]. (Human Disease Ontology, DOID_11612)

Set type: disease
Association: gene-disease associations from automated text-mining of biomedical literature
Measurement: association by text-mining

Genes (237):
SHBG, INS, GNRH1, SULT2A1, AMH, LEP, FBN3, POMC, PRL, FSHR, INSR, IGF1, IGFBP1, DENND1A, HSD3B1, CRP, IRS1, FST, RETN, NAMPT, AR, LHCGR, GHRL, GDF9, CAPN10,
BMP15, SERPINE1, STAR, CYP17A1, PPARG, RBP4, THADA, CYP19A1, IRS2, ITLN1, IGFBP3, FTO, CYP21A2, HSD11B1, HSD3B2, HSD17B6, H6PD, ACTR6, SERPINA12, HSD17B1P1, COG2, TCF7L2, APOA1, SRD5A1, SEM1,
GPR83, PPP1R12A, RARRES2, CYP11A1, LIPE, IGFBP2, POTED, POTEB, MIR3118-1, PLG, PON1, PEA15, AMFR, IL6, GHRH, GNRHR, ESR1, ADIPOR1, LEPR, APOB, SLC2A4, ADIPOR2, GATA6, POR, TRH,
FEM1B, INHA, NGF, NR5A1, SGTA, RNF138, CRH, INSL3, SH3BP5, TNF, DRAM2, AKT1, MCF2L2, FEM1C, FSHB, F10, IGF2, NPY, KISS1, PSG1, LMNA, LHB, IGSF1, ECI1, APMAP,
PAEP, FABP4, MTHFR, SST, SORBS1, FGD1, NSL1, ESR2, HSD17B13, AMHR2, HSD17B3, REN, LCN2, AKT2, PLA2G7, SLC2A8, TBC1D4, CYC1, NPM2, TCF7, TM4SF4, IGFBP4, TCHH, HSD11B2, MMP2,
NEGR1, PPARA, FOXJ2, C1QTNF3, ZNF92, CAPN5, VCAM1, ADRB3, LPA, AKR1C1, ALB, IL18, HSPE1, PADI6, CCR10, PRKAA1, PNPLA2, CNGA1, DEGS2, GAB1, CPB2, VDR, SERPINA6, PGR, SIGLEC11,
EDN1, KISS1R, GOT2, NR5A2, NR3C1, STS, CYP1A1, FGF22, CYTL1, TANC1, GCG, IGF1R, BMP6, KCNJ11, BMP8A, HMGCR, TRO, SLC2A4RG, ALDH9A1, PROK1, HOXA1, MAPK3, CCL2, SP6, MMP9,
SOD2, NOC2L, AQP9, MAK, GSK3B, AFM, INSIG1, MGP, LTBP1, COMT, SLC2A1, MC4R, AOPEP, ADRA1B, MEP1A, PPIG, MMP26, PRKAG3, UCP2, HIF3A, SORBS2, MEGF6, HAND2, PDE8A, ICAM1,
MEF2A, RAB5B, SERBP1, VWF, F2, HAS2, GPX5, SFPQ, TIMP1, GPX4, SEC16B, KCTD15, GPX1, PLAT, LTBP3, SLC22A16, GOT1, ENHO, CMKLR1, KPNA3, NPS, F5, SLC5A8, KAT2A, PYY,
GPR4, SUOX, PGRMC1, AHSG, LPIN1, DUSP12, MTNR1B, AREG, GAN, FGF21, RAB10, HSD17B2
